Abnormal auditory canal morphology
Homo sapiens, Human Phenotype Ontology gene annotations

Any structural abnormality of the external acoustic tube (also known as the auditory canal).

Identifier: HP:0000372
Synonyms: Abnormality of the auditory canal; Auditory canal abnormality
Parent terms: is a Abnormality of the outer ear
Child terms with annotated genes: Stenosis of the external auditory canal (43); Atresia of the external auditory canal (59); Exostosis of the external auditory canal (3); Cerumen abnormality (1); Otitis externa (3)

Genes with this phenotype in their diseases (1):
- VPS37A (VPS37A subunit of ESCRT-I): Autosomal recessive spastic paraplegia type 53 (ORPHA:319199, very rare)

Further genes annotated to more specific terms (97):
EDN1, NIPBL, ATP6V1B2, SLC26A2, TCOF1, LARGE1, TP63, NOTCH3, POR, EFTUD2, GRIP1, POLR1D, NSD2, POMT1, TBC1D24, MAU2, FGFRL1, POMT2, FKTN, SNRPB, WBP4, STAG2, CDT1, EYA1, ADAM17,
COG1, IPO8, SP7, GPRASP2, COL2A1, HDAC8, ORC6, TWIST2, TSHZ1, SOST, CDC6, MAFB, GNAI3, HOXA2, BRD4, FGFR2, SF3B4, CPLX1, AKT1, CDC45, KIF15, TSR2, CHN1, WHCR, MRTFA,
SPINK5, KMT2D, MAF, RAD21, RPS28, SLC12A2, DOT1L, CHRNG, PORCN, SF3B2, ERBB3, PPP2R3C, FAT4, LETM1, DDR2, ORC1, EDNRA, ORC4, SMC1A, FRAS1, FREM2, PLCB4, RPS26, POLR1C, HGD,
HMX1, MED12, SMCHD1, FANCI, DCHS1, CTBP1, RPL11, RPL17, TBX15, SIX5, GMNN, SIX1, ANAPC7, GSC, COL7A1, B3GLCT, FKRP, GLI3, SALL4, RPL26, POLR1B, SMC3
